Organism: Homo sapiens
Source: Probes & Drugs

Targets (4):
- PDE4B (phosphodiesterase 4B): biochemical pActivity 6.64
- PDE4C (phosphodiesterase 4C): biochemical pActivity 5.43
- PDE4D (phosphodiesterase 4D): biochemical pActivity 6.21
- PDE4A (phosphodiesterase 4A): biochemical pActivity 6.79

Compound: PD119321
